# SMD2

Organism: Saccharomyces cerevisiae
Source: YeastEnrichr library PPI Hubs BioGRID 2018
Set type: interaction partners of the named gene

Genes (61):
AIM4 BRR1 BRR2 CBC2 CCR4 CEF1 CLF1 CUS1 CWC2 CWC21 CWC23 DHH1 EFM6 EST1 FYV4 LEA1 LSM2 LSM3 LSM4 LSM5 LSM6 LSM7 LSM8 LUC7 MSL5
MUD1 MUD2 NAM8 PRP11 PRP19 PRP3 PRP31 PRP4 PRP40 PRP43 PRP46 PRP8 RPC82 RRG7 SMB1 SMD1 SMD3 SME1 SMX2 SMX3 SNP1 SNT309 SNU114 SNU56 SNU66
SNU71 SPB4 STO1 TAD2 TLC1 TOM1 TPK1 UBC9 URN1 VAM6 YHC1
